Organism: Arabidopsis thaliana
Source: Gene Ontology annotations
Aspect: biological process
Evidence codes: IDA direct assay

Genes annotated directly (1):
- MES17 (methyl esterase 17): acts upstream of or within, IDA PMID:18467465

GO term: indoleacetic acid conjugate metabolic process
The chemical reactions and pathways involving any indole-3-acetic acid conjugate, a form of indoleacetic acid covalently bound to another molecule.
Identifier: GO:0033473
Synonyms: IAA conjugate metabolic process; indole acetic acid conjugate metabolic process; indole acetic acid conjugate metabolism; indoleacetic acid conjugate metabolism
Parent terms: is a indole-containing compound metabolic process
